Organism: Danio rerio
Source: FishEnrichr library KEGG 2019
Set type: genes taking part in a curated pathway

Genes (38):
abcc10, abcb11b, abcc6a, abca12, abcc12, tap2a, abcb11a, abcd4, abcc2, abcc9, abcc3, wu:fb13g09, abcd3a, abcb7, abca4b, abcg4a, abcd1, abcb6a, abcc1, abcc8, abcg5, tap1, abcc5, abca1a, abcg1,
abca5, abca1b, abcb5, abcg8, abcb8, abca2, abcb9, abcg2a, abcc4, abcb6b, abca3b, cftr, abcb10

Gene set: ABC transporters
